Organism: Homo sapiens
Source: miEAA, NPInter mature

microRNAs (3):
hsa-miR-187-3p hsa-miR-216a-3p hsa-miR-3681-3p

microRNA set: RP11-662I13.2
